Disease: Threatened Abortion
Species: Homo sapiens
Database: Rat Genome Database disease ontology annotations
Description: UTERINE BLEEDING from a GESTATION of less than 20 weeks without any CERVICAL DILATATION. It is characterized by vaginal bleeding, lower back discomfort, or midline pelvic cramping and a risk factor for MISCARRIAGE.
Identifier: DOID:9004410
Synonyms: Threatened Abortions
Parent terms: is a Spontaneous Abortions
Evidence codes: EXP inferred from experiment

Genes annotated directly (1):
- PIBF1 (progesterone immunomodulatory binding factor 1): EXP from CTD PMID:15760377
